Transcription factor: CBF1 (Cbf1p) (part 2 of 2)
Species: Saccharomyces cerevisiae
Database: TFLink, small- and large-scale evidence

Targets, continued:
NSI1, NSL1, NSP1, NSR1, NST1, NTA1, NTC20, NTE1, NTF2, NTG1, NTG2, NTH1, NTH2, NTO1, NTR2, NUC1, NUD1, NUF2, NUG1, NUM1, NUP1, NUP100, NUP116, NUP133, NUP145,
NUP157, NUP159, NUP170, NUP188, NUP192, NUP2, NUP42, NUP49, NUP57, NUP60, NUP82, NUP84, NUP85, NUR1, NUS1, NUT2, NVJ1, NYV1, OAC1, OAF3, OAR1, OAZ1, OCA2, OCA4, OCA5,
OCA6, OCH1, OCT1, ODC1, ODC2, OKP1, OLE1, OLI1, OM14, OM45, OMA1, OPI1, OPI10, OPT1, OPT2, OPY1, OPY2, ORC2, ORC3, ORC4, ORC5, ORC6, ORM1, ORM2, ORT1,
OSH2, OSH3, OSH6, OSH7, OSM1, OST1, OST2, OST3, OST4, OST5, OST6, OSW2, OSW7, OXA1, OXP1, OXR1, OYE2, OYE3, PAA1, PAB1, PAC1, PAC10, PAC11, PAC2, PAD1,
PAF1, PAH1, PAI3, PAL1, PAM1, PAM16, PAM17, PAM18, PAN1, PAN2, PAN3, PAN5, PAN6, PAP1, PAP2, PAR32, PAT1, PAU1, PAU10, PAU11, PAU12, PAU13, PAU14, PAU15, PAU16,
PAU18, PAU2, PAU20, PAU23, PAU24, PAU3, PAU4, PAU5, PAU6, PAU7, PAU8, PBI2, PBN1, PBP1, PBP2, PBP4, PBS2, PBY1, PCA1, PCD1, PCF11, PCH2, PCI8, PCK1, PCL2,
PCL5, PCL6, PCL7, PCL8, PCM1, PCP1, PCS60, PCT1, PDA1, PDB1, PDC1, PDC5, PDC6, PDE1, PDE2, PDH1, PDI1, PDR1, PDR10, PDR11, PDR12, PDR15, PDR16, PDR3, PDR5,
PDR8, PDS1, PDS5, PDX1, PDX3, PEA2, PEP1, PEP12, PEP3, PEP4, PEP5, PEP7, PEP8, PER1, PER33, PET111, PET112, PET117, PET123, PET127, PET191, PET20, PET309, PET494, PET54,
PET8, PET9, PEX1, PEX10, PEX11, PEX12, PEX14, PEX15, PEX17, PEX18, PEX19, PEX2, PEX21, PEX25, PEX27, PEX28, PEX29, PEX3, PEX30, PEX31, PEX32, PEX34, PEX4, PEX5, PEX6,
PEX7, PFA3, PFA4, PFA5, PFD1, PFK1, PFK2, PFK26, PFK27, PFS1, PFS2, PFY1, PGA1, PGA2, PGA3, PGC1, PGD1, PGI1, PGK1, PGM1, PGM2, PGS1, PHA2, PHB1, PHB2,
PHD1, PHM6, PHM8, PHO11, PHO12, PHO13, PHO2, PHO23, PHO3, PHO4, PHO5, PHO8, PHO80, PHO81, PHO84, PHO86, PHO87, PHO89, PHO90, PHO91, PHR1, PHS1, PIB1, PIB2, PIC2,
PIF1, PIG1, PIG2, PIL1, PIM1, PIN2, PIN3, PIR1, PIR3, PIS1, PKC1, PKH1, PKH2, PKH3, PKP1, PKP2, PKR1, PLB1, PLB2, PLB3, PLC1, PLP1, PLP2, PMA1, PMA2,
PMC1, PMD1, PMI40, PML1, PML39, PMP1, PMP2, PMP3, PMR1, PMS1, PMT1, PMT2, PMT3, PMT4, PMT5, PMT6, PMT7, PMU1, PNC1, PNG1, PNO1, PNP1, PNS1, PNT1, POA1,
POC4, POF1, POL12, POL2, POL3, POL30, POL31, POL32, POL4, POL5, POM152, POM33, POM34, POP1, POP2, POP3, POP4, POP5, POP6, POP7, POP8, POR1, POR2, POS5, POT1,
PPA2, PPE1, PPG1, PPH21, PPH22, PPH3, PPM1, PPM2, PPN1, PPQ1, PPR1, PPT1, PPT2, PPZ1, PPZ2, PRB1, PRC1, PRD1, PRE1, PRE10, PRE2, PRE3, PRE4, PRE5, PRE6,
PRE7, PRE8, PRE9, PRI2, PRK1, PRM1, PRM2, PRM3, PRM4, PRM5, PRM8, PRO2, PRO3, PRP11, PRP16, PRP19, PRP2, PRP21, PRP22, PRP24, PRP28, PRP39, PRP4, PRP40, PRP42,
PRP43, PRP45, PRP46, PRP5, PRP6, PRP8, PRR1, PRR2, PRS1, PRS2, PRS3, PRS4, PRS5, PRT1, PRX1, PRY1, PRY2, PRY3, PSA1, PSD1, PSD2, PSE1, PSF1, PSF2, PSF3,
PSH1, PSK1, PSK2, PSO2, PSP2, PSR1, PST1, PST2, PSY3, PSY4, PTA1, PTC1, PTC2, PTC3, PTC5, PTC6, PTC7, PTH2, PTI1, PTK1, PTK2, PTM1, PTP1, PTP2, PTP3,
PTR2, PTR3, PUB1, PUF2, PUF4, PUG1, PUN1, PUP1, PUP2, PUP3, PUS1, PUS2, PUS4, PUS5, PUS7, PUS9, PUT1, PUT2, PUT3, PWP1, PWP2, PXA1, PXA2, PXL1, PXR1,
PYC1, PYC2, PYK2, PZF1, QCR10, QCR2, QCR6, QCR7, QCR8, QCR9, QDR2, QDR3, QNS1, QRI1, QRI5, QRI7, RAD1, RAD10, RAD14, RAD16, RAD17, RAD18, RAD2, RAD23, RAD27,
RAD28, RAD3, RAD30, RAD33, RAD4, RAD5, RAD50, RAD51, RAD52, RAD53, RAD54, RAD55, RAD57, RAD59, RAD6, RAD7, RAD9, RAI1, RAM1, RAM2, RAP1, RAS1, RAV1, RAV2, RAX1,
RAX2, RBA50, RBD2, RBG2, RBK1, RBL2, RBS1, RCE1, RCF1, RCF2, RCK1, RCK2, RCL1, RCM1, RCN1, RCN2, RCO1, RCR1, RCR2, RCY1, RDH54, RDL1, RDL2, RDS1, RDS2,
RDS3, REA1, REB1, REC102, REC107, RED1, REE1, REF2, REG1, REG2, REH1, REI1, RER1, RER2, RET1, RET2, RET3, REV1, REV3, REV7, REX2, REX4, RFA1, RFA2, RFA3,
RFC1, RFC3, RFC4, RFM1, RFS1, RFT1, RFU1, RFX1, RGA1, RGA2, RGC1, RGD1, RGD2, RGI1, RGL1, RGR1, RGS2, RGT1, RHB1, RHO1, RHO2, RHO3, RHO4, RHO5, RIA1,
RIB1, RIB2, RIB3, RIB4, RIB5, RIB7, RIC1, RIF1, RIF2, RIM1, RIM101, RIM11, RIM13, RIM15, RIM2, RIM20, RIM21, RIM4, RIM8, RIM9, RIO1, RIO2, RIP1, RIT1, RIX1,
RIX7, RKI1, RKM1, RKM2, RKM4, RKM5, RKR1, RLF2, RLI1, RLM1, RLP24, RLP7, RMA1, RMD1, RMD5, RMD6, RMD8, RMD9, RMI1, RML2, RMP1, RMT2, RNA1, RNA14, RNA15,
RNH1, RNH201, RNH202, RNH203, RNH70, RNP1, RNQ1, RNR1, RNR2, RNR4, RNT1, ROD1, ROG1, ROG3, ROK1, ROM1, ROM2, ROT2, ROX1, ROX3, ROY1, RPA12, RPA135, RPA14, RPA190,
RPA34, RPA43, RPA49, RPB10, RPB11, RPB2, RPB3, RPB5, RPB7, RPB8, RPB9, RPC10, RPC11, RPC19, RPC25, RPC31, RPC34, RPC37, RPC40, RPC82, RPD3, RPF1, RPF2, RPG1, RPH1,
RPI1, RPL10, RPL11A, RPL11B, RPL12A, RPL12B, RPL13A, RPL13B, RPL14B, RPL15A, RPL15B, RPL16A, RPL16B, RPL17A, RPL17B, RPL19A, RPL19B, RPL1A, RPL1B, RPL20A, RPL20B, RPL21A, RPL21B, RPL22A, RPL22B,
RPL23A, RPL23B, RPL24A, RPL24B, RPL25, RPL26A, RPL26B, RPL27A, RPL27B, RPL28, RPL29, RPL2A, RPL2B, RPL3, RPL30, RPL31A, RPL31B, RPL32, RPL33A, RPL33B, RPL34A, RPL34B, RPL35A, RPL35B, RPL36A,
RPL36B, RPL37A, RPL37B, RPL40A, RPL40B, RPL41A, RPL41B, RPL42A, RPL42B, RPL43A, RPL43B, RPL4A, RPL4B, RPL5, RPL6A, RPL6B, RPL7A, RPL7B, RPL8A, RPL8B, RPL9A, RPL9B, RPM2, RPN1, RPN10,
RPN11, RPN12, RPN13, RPN14, RPN2, RPN3, RPN4, RPN6, RPN7, RPN8, RPN9, RPO21, RPO26, RPO31, RPO41, RPP0, RPP1, RPP1A, RPP1B, RPP2A, RPP2B, RPR2, RPS0A, RPS0B, RPS10A,
RPS10B, RPS11A, RPS11B, RPS12, RPS13, RPS14A, RPS14B, RPS15, RPS16A, RPS16B, RPS17A, RPS17B, RPS18A, RPS18B, RPS19A, RPS19B, RPS1A, RPS1B, RPS2, RPS20, RPS21A, RPS21B, RPS22A, RPS22B, RPS23A,
RPS23B, RPS24A, RPS24B, RPS25A, RPS25B, RPS26B, RPS27A, RPS27B, RPS28A, RPS29A, RPS29B, RPS3, RPS30A, RPS30B, RPS31, RPS4A, RPS4B, RPS5, RPS6A, RPS6B, RPS7A, RPS7B, RPS8A, RPS8B, RPS9A,
RPS9B, RPT2, RPT3, RPT4, RPT5, RPT6, RQC1, RQC2, RRB1, RRD1, RRD2, RRG7, RRG9, RRI1, RRN10, RRN11, RRN3, RRN5, RRN6, RRN7, RRP1, RRP12, RRP14, RRP15, RRP17,
RRP3, RRP36, RRP4, RRP40, RRP42, RRP45, RRP46, RRP5, RRP6, RRP7, RRP9, RRS1, RRT1, RRT13, RRT14, RRT15, RRT2, RRT7, RRT8, RSA1, RSA3, RSA4, RSB1, RSC1, RSC2,
RSC3, RSC30, RSC4, RSC58, RSC6, RSC8, RSC9, RSE1, RSF2, RSM10, RSM19, RSM22, RSM23, RSM25, RSM26, RSM27, RSM28, RSM7, RSP5, RSR1, RTC1, RTC2, RTC3, RTC4, RTC5,
RTC6, RTF1, RTG1, RTG2, RTG3, RTK1, RTN1, RTN2, RTP1, RTR1, RTS2, RTS3, RTT10, RTT101, RTT102, RTT106, RTT107, RTT109, RUB1, RUD3, RUP1, RVB1, RVB2, RVS161, RVS167,
RXT2, RXT3, SAC3, SAC7, SAE3, SAF1, SAG1, SAH1, SAK1, SAL1, SAM1, SAM2, SAM3, SAM35, SAM37, SAM4, SAM50, SAN1, SAP1, SAP155, SAP185, SAP190, SAP30, SAR1, SAS2,
SAS3, SAS4, SAS5, SAW1, SAY1, SBA1, SBE2, SBE22, SBH1, SBH2, SBP1, SCC2, SCC4, SCD5, SCD6, SCH9, SCJ1, SCL1, SCM3, SCM4, SCO1, SCO2, SCP1, SCP160, SCS2,
SCS3, SCS7, SCT1, SCW10, SCW11, SCW4, SCY1, SDA1, SDC1, SDC25, SDH2, SDH4, SDH5, SDH7, SDO1, SDS22, SDS23, SDS24, SDS3, SDT1, SEA4, SEC1, SEC10, SEC11, SEC12,
SEC13, SEC15, SEC16, SEC17, SEC18, SEC2, SEC20, SEC21, SEC22, SEC23, SEC24, SEC26, SEC27, SEC28, SEC3, SEC31, SEC39, SEC4, SEC5, SEC53, SEC59, SEC6, SEC61, SEC62, SEC63,
SEC65, SEC66, SEC7, SEC72, SEC9, SED1, SED5, SEF1, SEG1, SEG2, SEH1, SEI1, SEM1, SEN1, SEN15, SEN2, SEN34, SEN54, SEO1, SER1, SER2, SER3, SER33, SES1, SET1,
SET2, SET3, SET5, SET6, SEY1, SFA1, SFB2, SFB3, SFC1, SFG1, SFH1, SFH5, SFI1, SFK1, SFL1, SFM1, SFP1, SFT2, SGA1, SGE1, SGF11, SGF29, SGF73, SGM1, SGN1,
SGO1, SGS1, SGT1, SGT2, SGV1, SHE2, SHE3, SHE4, SHE9, SHG1, SHH3, SHH4, SHM1, SHM2, SHO1, SHP1, SHQ1, SHR3, SHR5, SHS1, SHU1, SHU2, SHY1, SIA1, SIF2,
SIL1, SIM1, SIN3, SIN4, SIP1, SIP18, SIP2, SIP3, SIP5, SIR1, SIR2, SIR3, SIR4, SIS1, SIS2, SIT1, SIT4, SIZ1, SKG1, SKG6, SKI2, SKI3, SKI6, SKI7, SKI8,
SKN1, SKN7, SKO1, SKP1, SKP2, SKS1, SKT5, SKY1, SLA1, SLA2, SLC1, SLD2, SLD3, SLD5, SLD7, SLG1, SLI15, SLK19, SLM1, SLM2, SLM3, SLM4, SLM5, SLN1, SLP1,
SLS1, SLT2, SLU7, SLX1, SLX4, SLX5, SLX8, SLX9, SLY1, SLY41, SMB1, SMC1, SMC2, SMC3, SMC4, SMC5, SMD1, SMD2, SMD3, SME1, SMF1, SMF2, SMF3, SMI1, SMM1,
SMP3, SMT3, SMX2, SMX3, SMY1, SMY2, SNA2, SNA3, SNA4, SNC1, SNC2, SND1, SND2, SND3, SNF1, SNF11, SNF12, SNF2, SNF3, SNF4, SNF5, SNF6, SNF7, SNF8, SNG1,
SNL1, SNM1, SNN1, SNO2, SNO3, SNO4, SNQ2, SNT1, SNT2, SNT309, SNU114, SNU13, SNU23, SNU66, SNX3, SNX4, SNX41, SNZ1, SNZ2, SOD2, SOF1, SOG2, SOH1, SOK1, SOK2,
SOL1, SOL2, SOL4, SOM1, SOP4, SOR1, SOV1, SPA2, SPB1, SPB4, SPC1, SPC105, SPC110, SPC2, SPC24, SPC25, SPC3, SPC34, SPC42, SPC72, SPC97, SPC98, SPE1, SPE2, SPE3,
SPE4, SPF1, SPG1, SPG3, SPG5, SPH1, SPI1, SPL2, SPN1, SPO11, SPO12, SPO13, SPO14, SPO21, SPO22, SPO23, SPO24, SPO7, SPO71, SPO73, SPO74, SPO75, SPO77, SPP1, SPP2,
SPP381, SPP382, SPP41, SPR1, SPR3, SPR6, SPS1, SPS100, SPS18, SPS19, SPS2, SPS4, SPT10, SPT14, SPT15, SPT16, SPT2, SPT20, SPT21, SPT23, SPT3, SPT4, SPT5, SPT6, SPT7,
SPT8, SQS1, SRB2, SRB4, SRB5, SRB7, SRB8, SRC1, SRD1, SRF1, SRL1, SRL3, SRL4, SRM1, SRN2, SRO7, SRO77, SRO9, SRP1, SRP101, SRP14, SRP21, SRP40, SRP54, SRP68,
SRP72, SRS2, SRV2, SRX1, SRY1, SSA1, SSA2, SSA4, SSB1, SSB2, SSD1, SSE1, SSE2, SSF1, SSH1, SSK1, SSK2, SSK22, SSL1, SSL2, SSM4, SSN2, SSN3, SSN8, SSO1,
SSO2, SSP120, SSP2, SSQ1, SSS1, SST2, SSU1, SSU72, SSY1, SSY5, SSZ1, STB1, STB2, STB3, STB4, STB5, STB6, STD1, STE11, STE12, STE13, STE14, STE18, STE2, STE20,
STE23, STE24, STE3, STE4, STE6, STE7, STF1, STF2, STH1, STI1, STL1, STM1, STO1, STP1, STP2, STP22, STP3, STP4, STR2, STR3, STT3, STT4, STU1, STU2, STV1,
SUA5, SUA7, SUB1, SUB2, SUC2, SUE1, SUI1, SUI2, SUL1, SUL2, SUM1, SUN4, SUP35, SUP45, SUR1, SUR2, SUR7, SUT1, SUT2, SUV3, SVF1, SVL3, SVP26, SWC3, SWC4,
SWC5, SWD1, SWD2, SWD3, SWE1, SWH1, SWI1, SWI3, SWI4, SWI5, SWI6, SWM1, SWM2, SWP1, SWP82, SWR1, SWS2, SWT1, SWT21, SXM1, SYF1, SYF2, SYG1, SYH1, SYM1,
SYN8, SYO1, SYP1, SYS1, SYT1, TAD1, TAD2, TAD3, TAE1, TAF1, TAF10, TAF11, TAF12, TAF14, TAF2, TAF3, TAF4, TAF5, TAF6, TAF7, TAF8, TAF9, TAH1, TAH11, TAH18,
TAL1, TAM41, TAN1, TAO3, TAP42, TAZ1, TBF1, TBS1, TCA17, TCB1, TCB2, TCB3, TCD1, TCD2, TCM62, TCO89, TCP1, TDA1, TDA10, TDA11, TDA2, TDA3, TDA4, TDA5, TDA6,
TDA7, TDA8, TDA9, TDH1, TDH2, TDH3, TDP1, TEA1, TEC1, TED1, TEF1, TEF4, TEL1, TEL2, TEN1, TES1, TEX1, TFA1, TFA2, TFB1, TFB2, TFB3, TFB4, TFC3, TFC4,
TFC6, TFC7, TFC8, TFG1, TFG2, TFS1, TGL1, TGL4, TGL5, TGS1, THG1, THI11, THI12, THI20, THI21, THI22, THI3, THI4, THI5, THI6, THI7, THI72, THI74, THI80, THO1,
THO2, THP1, THP2, THP3, THR1, THS1, TIF1, TIF11, TIF3, TIF34, TIF35, TIF4631, TIF4632, TIF5, TIF6, TIM10, TIM11, TIM12, TIM13, TIM17, TIM21, TIM23, TIM44, TIM50, TIM54,
TIM8, TIM9, TIP1, TIP20, TIP41, TIR1, TIR2, TIR3, TIR4, TIS11, TKL1, TLG1, TLG2, TMA10, TMA108, TMA16, TMA17, TMA19, TMA20, TMA22, TMA23, TMA46, TMA7, TMC1, TMN2,
TMN3, TMT1, TNA1, TOA1, TOA2, TOD6, TOF2, TOK1, TOM1, TOM20, TOM22, TOM40, TOM5, TOM6, TOM7, TOM70, TOM71, TOP1, TOP2, TOP3, TOR1, TOS1, TOS2, TOS3, TOS4,
TOS6, TOS8, TPA1, TPC1, TPD3, TPK1, TPK2, TPK3, TPM1, TPM2, TPN1, TPO2, TPO3, TPO4, TPO5, TPP1, TPS1, TPS2, TPS3, TRA1, TRE1, TRE2, TRF5, TRI1, TRK1,
TRK2, TRM1, TRM10, TRM11, TRM112, TRM12, TRM13, TRM2, TRM3, TRM44, TRM5, TRM7, TRM732, TRM8, TRM82, TRM9, TRP1, TRP2, TRP3, TRP4, TRP5, TRR1, TRR2, TRS130, TRS23,
TRS31, TRS33, TRS85, TRX1, TRX2, TRX3, TRZ1, TSA1, TSA2, TSC10, TSC11, TSC13, TSL1, TSR1, TSR2, TSR3, TSR4, TTI1, TTI2, TUB1, TUB2, TUB3, TUB4, TUF1, TUL1,
TUM1, TUP1, TVP15, TVP18, TVP23, TWF1, TY1A-A, TY1A-BL, TY1A-BR, TY1A-DR1, TY1A-DR2, TY1A-DR3, TY1A-DR4, TY1A-DR5, TY1A-DR6, TY1A-ER1, TY1A-ER2, TY1A-GR1, TY1A-GR2, TY1A-GR3, TY1A-H, TY1A-JR1, TY1A-JR2, TY1A-LR2, TY1A-LR3,
TY1A-LR4, TY1A-ML1, TY1A-ML2, TY1A-MR1, TY1A-MR2, TY1A-NL1, TY1A-NL2, TY1A-OL, TY1A-OR, TY1A-PL, TY1A-PR1, TY1A-PR2, TY1A-PR3, TY1B-A, TY1B-BL, TY1B-BR, TY1B-DR1, TY1B-DR3, TY1B-DR4, TY1B-DR6, TY1B-ER1, TY1B-ER2, TY1B-GR1, TY1B-GR2, TY1B-GR3,
TY1B-H, TY1B-JR1, TY1B-JR2, TY1B-LR1, TY1B-LR2, TY1B-LR3, TY1B-ML1, TY1B-ML2, TY1B-MR1, TY1B-MR2, TY1B-NL1, TY1B-NL2, TY1B-OL, TY1B-OR, TY1B-PL, TY1B-PR1, TY1B-PR2, TY1B-PR3, TY2A-C, TY2A-DR1, TY2A-DR3, TY2A-F, TY2A-GR2, TY2A-LR1, TY2A-OR1,
TY2A-OR2, TY2B-C, TY2B-DR1, TY2B-DR2, TY2B-DR3, TY2B-F, TY2B-GR2, TY2B-LR1, TY2B-OR1, TY2B-OR2, TY3A-G, TY3B-G, TY3B-I, TY4A-H, TY4A-J, TY4B-P, TY5B, TYE7, TYR1, TYS1, TYW1, TYW3, UAF30, UBA1, UBA2,
UBA3, UBA4, UBC1, UBC13, UBC4, UBC5, UBC6, UBC7, UBC8, UBC9, UBI4, UBP1, UBP10, UBP11, UBP12, UBP13, UBP14, UBP15, UBP2, UBP3, UBP5, UBP6, UBP7, UBP8, UBP9,
UBR1, UBR2, UBS1, UBX3, UBX5, UBX6, UBX7, UFD1, UFD2, UFE1, UFO1, UGA1, UGA2, UGA4, UGP1, UGX2, UIP3, UIP4, UIP5, ULA1, ULP1, ULP2, ULS1, UME6, UMP1,
UNG1, UPC2, UPF3, UPS1, UPS2, UPS3, URA1, URA10, URA2, URA4, URA5, URA6, URA7, URA8, URB1, URB2, URE2, URH1, URK1, URM1, URN1, USA1, USB1, USE1, USO1,
USV1, UTH1, UTP10, UTP11, UTP13, UTP14, UTP15, UTP18, UTP20, UTP21, UTP22, UTP23, UTP25, UTP30, UTP5, UTP6, UTP8, UTP9, UTR1, UTR2, UTR4, VAC14, VAC7, VAC8, VAM3,
VAM6, VAM7, VAN1, VBA1, VBA2, VBA3, VCX1, VFA1, VHC1, VHR1, VHR2, VHS1, VHS2, VHS3, VHT1, VID22, VID24, VID27, VID28, VID30, VIK1, VIP1, VMA10, VMA11, VMA13,
VMA16, VMA22, VMA3, VMA4, VMA5, VMA8, VMS1, VNX1, VOA1, VPH1, VPH2, VPS1, VPS13, VPS16, VPS17, VPS21, VPS24, VPS25, VPS27, VPS28, VPS3, VPS30, VPS33, VPS34, VPS35,
VPS38, VPS4, VPS41, VPS45, VPS5, VPS52, VPS53, VPS54, VPS55, VPS60, VPS61, VPS62, VPS63, VPS64, VPS65, VPS68, VPS71, VPS72, VPS74, VPS8, VPS9, VRG4, VRP1, VTA1, VTC1,
VTC2, VTC3, VTC4, VTH1, VTH2, VTI1, VTS1, WAR1, WBP1, WHI2, WHI3, WHI4, WHI5, WRS1, WSC2, WSC3, WSC4, WSS1, WTM1, WTM2, WWM1, XBP1, XDJ1, XKS1, XPT1,
XRS2, XYL2, YAF9, YAH1, YAK1, YAP1, YAP1801, YAP1802, YAP5, YAP6, YAP7, YAT1, YAT2, YBP1, YBP2, YBT1, YCF1, YCG1, YCH1, YCK1, YCK2, YCK3, YCP4, YCT1, YDC1,
YDJ1, YEA4, YEA6, YEF1, YEF3, YEH2, YEL1, YEN1, YET1, YET2, YET3, YFH1, YFH7, YFT2, YGK3, YGP1, YHB1, YHC3, YHI9, YHM2, YHP1, YIA6, YIF1, YIG1, YIH1,
YIM1, YIP1, YIP3, YIP4, YIP5, YJR084W, YJU2, YJU3, YKE4, YKT6, YKU70, YKU80, YLF2, YLH47, YMC1, YMC2, YMD8, YME1, YME2, YML6, YMR1, YND1, YNG1, YNG2, YNK1,
YOP1, YOR1, YOS1, YOX1, YPC1, YPD1, YPI1, YPK1, YPK2, YPK3, YPK9, YPP1, YPQ1, YPQ2, YPR1, YPS1, YPS3, YPS5, YPS6, YPS7, YPT1, YPT10, YPT11, YPT32, YPT35,
YPT52, YPT6, YPT7, YRA1, YRA2, YRB1, YRB2, YRB30, YRF1-1, YRF1-2, YRF1-3, YRF1-4, YRF1-6, YRF1-7, YRO2, YRR1, YSA1, YSC83, YSC84, YSH1, YSP2, YSP3, YSR3, YSY6, YTA12,
YTA6, YTA7, YTH1, YTM1, YTP1, YUH1, YUR1, YVC1, YVH1, ZAP1, ZDS1, ZDS2, ZEO1, ZIM17, ZIP1, ZPR1, ZRC1, ZRG17, ZRG8, ZRT1, ZRT2, ZRT3, ZUO1, ZWF1
